Transcription factor: ATOH7 (atonal bHLH transcription factor 7)
Species: Homo sapiens
Database: ChEA3 tissue library, muscle
Content: genes co-expressed with the factor in samples of this tissue

Co-expressed genes (300):
VSX2, EYA1, HTATSF1P1, AC006509.7, RPS20P35, RP11-179A10.2, RPS20P2, RP11-290O12.1, CCNI2, RP11-390K5.1, SOX2, AC016700.6, RP11-24B13.2, RAX, SPATA4, Z97634.3, SCYL3, RPS23P8, CH507-152C13.3, RPL39P3, RPS6P7, SLC60A2P1, UBXN6, RP11-761N21.2, DCD,
DAPL1, MTND6P10, RPL41P2, AC005255.3, GARIN2, RP11-1217F2.18, RP11-358L22.2, SPATA17, RP11-328L11.1, ZNF333, CRB1, CRABP1, RP11-113I24.1, RP11-154D6.2, RGS12, MYADML, RP11-694O4.1, RP11-344L13.1, RP11-484L7.1, PLD5, MMAB, CTD-2224J9.4, PAX6, RP1-190J20.2, MSR1,
RP5-994D16.11, MTND6P13, NF1P3, MTND1P23, RIT1, RP6-166C19.22, RGS16, PCDHA1, RBM22P2, RP11-1217F2.17, ZNF688, PLSCR5, POU4F2, RHD, AP000619.5, RP13-93L13.2, RP11-404E12.1, RP11-354K4.1, HNRNPDP2, LYPD4, BEX1, MIXL1, MTND2P6, BEX3, AC026271.5,
HNRNPA1P40, TBR1, SHH, RP5-928E24.4, RP11-567B20.2, FGF19, RP11-185J20.2, B3GAT2, RP11-331O9.2, TYR, RP11-563H6.1, AC073055.2, CTC-575D19.1, ARHGEF26, HES5, RP3-468B3.4, RPS29P24, CTD-2272G21.1, MC4R, NEUROG1, CAPN12, GCNT4, CCDC74BP1, RP11-628J14.1, GALP,
RP11-483E23.3, MTND2P7, ZNF397, SLC3A1, MAGEA3, CMB9-22P13.1, NANOGNBP1, AMER3, LCMT2, PPM1K, MT-CYB, LHX2, RFC3P1, GPM6A, KATNBL1P1, RP4-724P12.2, EXPH5, CRYBA1, APOBEC3D, TAGLN3, NEUROD1, FABP7, FEZF1, RPSAP48, SPRR1B,
RPS27P18, MAGEA12, PRRG3, BLOC1S3, AP000568.2, VN1R17P, SRGAP1, RP11-298E10.1, AC005752.10, STPG1, OTX2, OR4U1P, CNNM2, ANKRD13D, OR5A1, GAGE12H, RP11-649E7.8, AGGF1P5, STK31, NKAIN3, HDHD3, PDE6D, RP11-35D5.4, CSAG1, BCL11A,
IFITM3, OTX1, RAB28P1, RP3-499B10.3, RP3-416J7.1, RP11-101B14.1, RPL13AP5, MARCKSL1P2, APOOP1, TMED4, OR4K6P, AC012497.2, OR4F5, OR8A3P, AC112719.1, RP11-107P7.2, SLC26A4, MTCO3P4, MAGEA2, RP11-123C21.2, OR7E28P, LARP7P1, LLPHP1, PTAFR, ZNF738,
CTD-2521M24.4, TRIM77BP, BTN3A2, SLC5A2, LTB4R2, MLLT3, INSM1, AC005178.1, OPRPN, PCDHA5, RP11-617J18.1, RP11-93O17.2, GJD2, OLIG3, HS3ST1, RP11-324H7.1, FABP5P4, NEUROD2, VN1R36P, DCT, PAX5, CDC42SE2, RP11-115A15.4, LRRC4C, OR4K12P,
ATP6V1B1, OR5W1P, OR8B2, RP11-691N7.6, RP11-325M4.2, SOX3, STK33P1, RPL35P5, RIC8B, MTND6P8, TMSB15A, RP11-1267H10.3, TTR, RP11-814M22.2, RP11-390C19.1, TAAR9, CRYBB1, HSPE1P4, CSAG3, PCP4, AC010240.3, SPINT2, RP11-1396O13.15, CTC-479C5.12, RAPGEF4,
AL031601.5, CELF4, YWHAZP8, RP11-483E23.9, RD3L, NTAN1P2, GS1-345D13.1, OR8V1P, TUBBP11, LIPH, RP11-461G12.2, STXBP3, MTND6P25, OR6C3, RP11-408E5.4, IGHVII-65-1, IGLJ5, ZNHIT1, PCDHB1, H3-3A, AC010655.1, ZNF280B, OR5T3, PAQR8, RP4-614C10.4,
CTD-2062F14.2, OR4A44P, BMPR1B, RP11-289E15.1, RPL21P9, RPS3AP4, MTND6P16, RP11-322A17.3, OR6K5P, RP11-550A9.1, RP3-474G15.1, OR4K15, CMAS, GAP43, RP11-955H22.4, OR6C74, AC079922.2, AP000949.1, IGKV3-31, GTF2IP13, TYRP1, SIX3, RP11-120B7.1, RP11-699A7.1, RP11-274E7.1,
RP11-1113C11.2, OR7E14P, RP11-335L23.2, ESRRB, LRRC69, PAN3, BEX4, IFITM2, MTND2P4, FZD3, OR5J7P, XXBAC-BPGBPG34I8.2, SPATA8, YIPF4, MPZL3, RP11-317P15.6, VN1R31P, AL022344.2, MTND5P21, KRTAP21-3, MND1, RPS3AP6, COMMD4, SDC3, FAM107A
